# regulation of nitrogen utilization

Organism: Candida parapsilosis CDC317
Source: Gene Ontology annotations
Aspect: biological process
Evidence codes: IEA electronic annotation

Any process that modulates the frequency, rate or extent of nitrogen utilization.

Genes annotated directly (1):
- HRK1 (putative serine/threonine protein kinase): acts upstream of or within, IEA

Identifier: GO:0006808
Parent terms: is a regulation of response to nutrient levels
Regulates: regulates nitrogen utilization
